# chemical compound accumulation: decreased (farnesol)

Organism: Candida albicans SC5314
Source: Candida Genome Database phenotype annotations

Genes whose perturbation gives this phenotype (2):
- CSR1 (Csr1p): null, homozygous diploid, classical genetics PMID:21890817
- DPP3 (bifunctional diacylglycerol diphosphate phosphatase/phosphatidate phosphatase): null, homozygous diploid, classical genetics PMID:17283095

Parent terms: is a chemical compound accumulation: decreased
